PMC3620110 F2
Homo sapiens, Enrichr library PFOCR Pathways 2023

Study: PMC3620110
Set type: genes read from a pathway figure of a published paper
Resource: https://pfocr.wikipathways.org/

Genes (17):
CXXC5 INHBA GLI2 NEDD9 MCAM FST SORBS2 SMAD3 GATA3 SMAD2 MATN2 SMAD1 TGFBI TSN AGR2 ASAP1 TAGLN
